# CONDENSED NUCLEAR CHROMOSOME

Organism: Homo sapiens
Source: Enrichr library COMPARTMENTS Curated 2025
Set type: proteins located in a subcellular compartment
Resource: https://compartments.jensenlab.org/Search

Genes (57):
CHEK1 NCAPG2 NCAPG SYCE1 SYCE1L RRAD KIFAP3 BLM KASH5 FAM9A SYCP3 SYCP2 FAM9B TTR RAD9A TUBG1 SHOC1 BRCA2 NCAPH2 RGS12 FAM9C SYCE2 NCAPD3 PSMC3IP TEX11
SMC4 RCC1 HID1 BRCA1 NCAPH TEX12 SYCE3 BRD4 SYCP1 LRPPRC STAG3 RAB33B CHMP1A RNF212B RAD51 SYCP2L RAD9B RRS1 NOL6 HUS1B RAD50 SMC1A RNF212 FKBP6 HUS1
MEI4 IHO1 NCAPD2 SUV39H1 UBE2I NIFK P3H4
